Relations of Homo sapiens SPSB2 in curated interaction databases, through Pathway Commons

SPSB2 interacts with ACSM3 (BioGRID) [PMID 33961781]; AMBRA1 (BioGRID) [PMID 33961781]; ANKMY2 (BioGRID) [PMID 33961781]; ANTXR1 (BioGRID) [PMID 33961781]; APP (BioGRID) [PMID 21832049]; ARHGEF10 (IntAct/BioGRID) [PMID 26186194, 28514442, 33961781]; ARIH2 (BioGRID) [PMID 33961781]; ATF7IP2 (BioGRID) [PMID 33961781]; CELSR2 (BioGRID) [PMID 33961781]; CNPY3 (BioGRID) [PMID 33961781]; CUL4A (BioGRID) [PMID 36688959]; CUL5 (IntAct/BioGRID) [PMID 15601820, 26186194, 28514442, 31253590, 33961781]; DDA1 (BioGRID) [PMID 33961781]; DDX4 (BioGRID) [PMID 20561531]; DMWD (IntAct) [PMID 32814053]; DOCK5 (BioGRID) [PMID 33961781]; DSG2 (BioGRID) [PMID 33961781]; DYNLL1 (BioGRID) [PMID 33961781]; ELOB (IntAct/BioGRID) [PMID 15601820, 31253590, 33961781]; ELOC (IntAct/BioGRID) [PMID 15601820, 19159283, 21199876, 33961781]; EPHB2 (IntAct/BioGRID) [PMID 26186194, 28514442, 33961781]; FANCI (BioGRID) [PMID 33961781]; FNDC3B (IntAct/BioGRID) [PMID 32296183]; GALNT15 (IntAct/BioGRID) [PMID 21988832]; INHBE (BioGRID) [PMID 33961781].
SPSB2 interacts with ITIH2 (BioGRID) [PMID 33961781]; KIF1B (IntAct) [PMID 32814053]; LEMD3 (BioGRID) [PMID 33961781]; LRIG1 (BioGRID) [PMID 33961781]; LRIG2 (BioGRID) [PMID 33961781]; LRIG3 (BioGRID) [PMID 33961781]; MET (BioGRID) [PMID 15713673]; NOS2 (BioGRID) [PMID 20603330, 21199876, 21549100, 23438482, 28549582, 33862200]; NR1D1 (BioGRID) [PMID 33961781]; NRF1 (IntAct/BioGRID) [PMID 32296183]; PAWR (IntAct/BioGRID) [PMID 20561531, 33961781]; PCDH1 (BioGRID) [PMID 33961781]; PECAM1 (IntAct) [PMID 32814053]; PIK3R3 (IntAct/BioGRID) [PMID 25814554]; PRKN (IntAct) [PMID 32814053]; PRMT1 (IntAct/BioGRID) [PMID 23455924]; PUM1 (BioGRID) [PMID 33961781]; RECK (BioGRID) [PMID 32296183]; RNF11 (IntAct) [PMID 32814053]; RNF185 (BioGRID) [PMID 33961781]; RNF7 (IntAct/BioGRID) [PMID 15601820, 33961781]; SMARCD1 (IntAct/BioGRID) [PMID 32296183]; SRPRA (BioGRID) [PMID 33961781]; SRPRB (BioGRID) [PMID 33961781]; TMEM259 (BioGRID) [PMID 33961781].
SPSB2 interacts with TRIM55 (IntAct/BioGRID) [PMID 31391242]; TRIM63 (IntAct/BioGRID) [PMID 31391242]; TTC1 (IntAct/BioGRID) [PMID 26186194, 28514442, 33961781]; UBE2K (IntAct) [PMID 32814053]; USP11 (BioGRID) [PMID 33961781]; VIM (IntAct) [PMID 32814053]; WDR48 (BioGRID) [PMID 33961781].